# ZNF41 (zinc finger protein 41)

Organism: Homo sapiens
Source: ChEA3 tissue library, muscle
Content: genes co-expressed with the factor in samples of this tissue

Co-expressed genes (300):
CIPC, EPM2A, FBXO40, ZNF25, KBTBD12, LRRC2, RNF144B, NDUFS1, KAT2B, PKIA, TAPT1, NXPE3, ASB14, ASB11, LRRC39, CCDC43, ZYG11B, MYOT, PPP2R3A, LMOD2, ANKRD40, PRKCQ, KPNA4, SLC9A2, FSD2,
CPEB3, KLHL31, CAB39, CASQ1, COQ7, TXLNB, LMOD3, RRAGD, CUL4A, USP38, PCBD2, CLCN4, FBXO34, C1orf21, FEM1A, DIS3L, WWP1, TMLHE, TBX15, NAA30, FBXO3, GPD1L, TRDN, PPP1R3A, SFMBT1,
CLIC5, PPM1A, SOS2, USP13, WI2-1896O14.1, SETD3, EXOC6, KPNA3, CUL5, TCAIM, MYBPC1, VWA8, FAN1, NEU3, LYRM7, KIAA0408, ZNF252P, ACAT1, APPL1, SGCG, RPP14, ZFP3, GUF1, CEP85, MTMR10,
MYOZ1, PHTF2, PHKA1, SLC25A12, DPP8, CACNA2D3, RPL3L, ASB8, MYPN, DCAF6, ZBTB44, SYNJ2BP, FBXL17, ETFDH, MSS51, FAF1, HSDL2, HJV, ZBTB18, DTNA, ZFYVE9, PRKN, PPP1R3C, BTBD1, ATP1A2,
MIA2, BOLL, PYGM, UBE2D4, SATB1, CHCHD3, ANO5, YIPF7, FXR1, ITGB6, MPP7, SIRT5, PDHX, TMCC1, PRKAR2A, THRB, PGM1, MAPDA, CLPX, COQ8A, CFL2, CAMK2A, CACNA1S, OSBPL11, DUSP3,
RABEP1, ANKRD39, NIPSNAP2, QRSL1, MYOM2, SLC49A4, UBR3, RPS6KA3, CD38, UBE2G1, PFKM, COX10, TPM3, STAU2, SAR1B, CNBP, APOBEC2, MID2, USP25, ANK1, NAA50, GHR, KCNS3, DDX59, AGL,
ZNF181, PPP3CC, TMEM38A, NR1D2, SESN1, PHKB, KIF1B, CAMK2G, PAIP2B, FYTTD1, NT5C1A, HOMER2, PLCL1, ARHGEF6, AKAP19, NNT, ENO3, AC013461.1, FHL1, PPARA, PARVB, ANKRD23, RPUSD4, FAM220A, SMCO1,
MYOZ3, PTPN3, AMPD1, SLCO5A1, LSMEM1, NRAP, DEPTOR, LGALSL, DTWD2, AQP4, AKAP1, GFM1, PLA2G4C, ENPP4, ANKRD46, NR3C2, SLC25A4, CUTC, SRL, OSBPL1A, SIX4, PPP6C, BCL2, TMEM38B, SRRD,
TARS3, ALDH5A1, AKTIP, PFKFB1, PPM1B, FAM185A, ASB4, MTUS1, FAM47E-STBD1, RNF34, SLC7A2, XK, UTP11, PDLIM3, TRMT2B, MRPS30, POLB, NRG4, ALDH1L1, NT5C3A, RAF1, ENSA, GKAP1, ART3, KLHL27,
C22orf39, MYL1, PLCL2, LIMCH1, EIF4E3, DUSP28, CCSER2, RMND5A, RP11-345K20.2, KCNJ11, TMOD4, TRAK1, FUNDC2, RORC, NRDC, NMNAT3, BCL2L13, VDAC3, PEBP4, PCMTD1, IDE, NUDT19, PPP1R3B, TADA2B, SUCLA2,
TCAP, KANSL3, KBTBD2, RBFOX1, KIF1C, CDC37L1, TRMT1L, PDE4DIP, RCOR3, TSPYL1, NDUFAF6, PHKG1, AGMAT, DGLUCY, GPR157, NEDD1, VSIG10, GPHN, ASB15, NIPSNAP3B, ACSS2, CADM2, PATJ, COX15, P2RY2,
NOP9, FBXO45, VAPB, DCUN1D2, GUCD1, ADSL, CEP68, HBS1L, TBC1D4, LONRF2, RNF146, USO1, NDUFA9, DAPK2, PCYT1A, RET, UBE2D1, PRKAB2, JPH1, ZXDA, POPDC3, KLHL8, VEZF1, SLC36A2, SLN
